TTBK1
Homo sapiens, Harmonizome dataset Kinase Library Serine Threonine Kinome Atlas

tau tubulin kinase 1.  (NCBI Entrez Gene Database, 84630)

Set type: kinase
Association: substrate-kinase associations from high-thorughput phosphoproteomics data
Measurement: protein phosphorylation by PSPA

Genes (100):
CLCN2 TTN EZHIP CRACDL CYTIP MTDH NPM1 WDR82 SUPT6H SLC6A4 PLEC WNK1 UBE2M TRPV1 ZFP36L1 LIMD1 CDK18 CDK17 SPEN GNAQ STX8 MAGED2 NEB GAPDH STK17B
MALL IGF1R CSTF2T ANKRD13D SEPHS1 BLM RPS9 STK39 UBE4B GRAMD2B PANK4 CDKN2A MIP WASHC1 ZZEF1 PIGR AKAP1 DNAJC8 BAX RAB44 RPS11 MLPH RAB11FIP1 CKB BET1L
PCNX1 NFKB2 CTCF RUBCN URI1 PBK EPRS1 TBC1D15 FAM50B S100A14 MYBBP1A LRRK1 AADAC PLCL1 CDC42EP1 XRCC6 CLMN RIN1 SLK PSMD11 NADK2 FERMT3 YWHAH EPHA2 FLNA
CTNNA1 BPTF KIF1B NUMB AP3S1 TSC2 CTTN RYR2 SPTB MYLK DNAH3 PGM1 PFAS ADRA1D PREX1 YTHDF2 TTBK2 TRIP6 KPNA2 INCENP FAM53C RHBDF1 PARP4 CCNY LUZP1
